hair follicle cell proliferation (GO:0071335)
Rattus norvegicus, miEAA, GO Annotations indirect mature

microRNAs (1):
rno-miR-124-3p
